Organism: Xenopus tropicalis
Source: Gene Ontology annotations
Aspect: biological process
Evidence codes: IBA biological aspect of ancestor; IEA electronic annotation; ISS sequence or structural similarity

Genes annotated directly (5):
- znf335 (zinc finger protein 335): involved in, IBA
- numbl (numb homolog-like): acts upstream of or within, IEA | involved in, IBA
- foxd3 (forkhead box D3): acts upstream of or within, ISS
- numb (numb homolog): acts upstream of or within, IEA | involved in, IBA
- serpinf1 (serpin peptidase inhibitor, clade F (alpha-2 antiplasmin, pigment epithelium derived factor), member 1): acts upstream of or within, IEA

Further genes annotated to more specific terms (19):
chodl, dbn1, dbnl, dct, fmr1, frx1l, fxr1, LOC101734770, neurl1, neurl3, plxnb1, plxnb2, plxnb3, plxnc1, plxnd1, sema4d, ss18l1, tiam1, zfyve27

GO term: positive regulation of neurogenesis
Any process that activates or increases the frequency, rate or extent of neurogenesis, the generation of cells within the nervous system.
Identifier: GO:0050769
Synonyms: up regulation of neurogenesis; up-regulation of neurogenesis; upregulation of neurogenesis
Parent terms: is a positive regulation of cell development; is a regulation of neurogenesis; is a positive regulation of nervous system development
Regulates: positively regulates neurogenesis
Child terms with annotated genes: positive regulation of neuroblast proliferation (1); positive regulation of long-term neuronal synaptic plasticity (5); positive regulation of axonogenesis (12); positive regulation of dendrite morphogenesis (4)
